Organism: Mus musculus
Source: miEAA, GO Annotations indirect mature

microRNAs (1):
mmu-miR-17-5p

microRNA set: complement component C1q complex (GO:0062167)
